CERTOLIZUMAB PEGOL
Homo sapiens, Harmonizome dataset DGIdb Drug Targets 2026

Link: https://dgidb.org/results?searchType=drug&searchTerms=CERTOLIZUMAB PEGOL
Set type: drug
Association: protein-drug associations by data aggregation and curation
Measurement: association by data aggregation

Genes (9):
EYA4, CERS6, HLA-E, KLRD1, NCR3, ATP5F1E, ALPL, TNF, VDR
